Organism: Homo sapiens
Source: Harmonizome dataset HMDB Metabolites of Enzymes
Set type: metabolite
Association: protein-metabolite associations by manual literature curation
Measurement: association by literature curation

Genes (34):
APOA1, APOA4, APOA5, APOB, APOC3, APOE, CD36, CEL, CES1, CETP, CPT1A, CPT1B, CPT2, DGAT1, DGAT2, LIPA, LIPC, LIPE, LIPF, LIPG, LPL, MGLL, MOGAT1, MOGAT2, MOGAT3,
MTTP, P4HB, PLB1, PNLIP, PNLIPRP1, PNLIPRP2, PNPLA3, PNPLA4, SLC27A1

Set: TG(24:1(15Z)/22:0/20:4(8Z,11Z,14Z,17Z))
Link: http://www.hmdb.ca/metabolites/HMDB52008
